GO term: very-low-density lipoprotein particle clearance
Species: Sus scrofa
Database: Gene Ontology annotations
Description: The process in which a very-low-density lipoprotein particle is removed from the blood via receptor-mediated endocytosis and its constituent parts degraded.
Identifier: GO:0034447
Synonyms: VLDL clearance
Parent terms: is a plasma lipoprotein particle clearance
Aspect: biological process
Evidence codes: IEA electronic annotation; ISS sequence or structural similarity

Genes annotated directly (3):
- APOE (apolipoprotein E): involved in, IEA; ISS
- APOA5 (apolipoprotein A5): involved in, IEA
- VLDLR (very low density lipoprotein receptor): involved in, IEA
